pharynx development (GO:0060465)
Danio rerio, FishEnrichr library GO Biological Process GeneRIF Predicted zscore

Set type: genes predicted for the term from their co-expression with genes already linked to it

Genes (85):
ackr3b, ajuba, akap12b, akt2, alcamb, amotl2a, arf1, bmp2b, cad, ccnd1, cdh1, cemip2, cers2b, ctcf, ctnna1, cyp26a1, ddx39ab, dld, dlx3b, dusp6, dvl2, efnb2b, elavl1a, ephb4b, esco2,
etv4, fbl, fgf3, fgfr1a, frem1b, ftr82, fzd7a, gata6, gpc4, gspt1l, hcfc1a, hdac1, id1, igf2bp1, inppl1a, irx7, ism1, klf17, krt8, lamb1a, lft1, metap2b, ncaph, net1, nog1,
nucleolin, panx1a, pard6gb, pcna, pip5k1aa, plxnb2a.1, prpf8, rac1a, racgap1, rarab, rock2a, ror2, ryk, sae1, sall4, sfrp1a, slc16a1b, slc43a1a, smarca4a, smo, snai1a, snu13b, sox11b, sox19a, ssrp1a,
sulf1, tbx16, tdgf1, utp25, vangl2, wee1, wls, wnt5b, yap1, ybx1
